intermediate uveitis
Rattus norvegicus, Rat Genome Database disease ontology annotations

Inflammation of the pars plana, ciliary body, and adjacent structures.

Identifier: DOID:12732
Synonyms: chronic cyclitis; peripheral uveoretinitis
Parent terms: is a uveitis
Evidence codes: ISO sequence orthology

Genes annotated directly (3):
- Ccr2 (C-C motif chemokine receptor 2): susceptibility, ISO PMID:17417600
- Il10 (interleukin 10): ISO PMID:21850175
- Tnf (tumor necrosis factor): ISO PMID:23378732
